regulation of COPII vesicle uncoating
Rattus norvegicus, Gene Ontology annotations

Any process that modulates the frequency, rate or extent of COPII vesicle uncoating, the process in which COPII vesicle coat proteins are disassembled, and released.

Identifier: GO:0090111
Parent terms: is a regulation of protein-containing complex disassembly
Regulates: regulates COPII vesicle uncoating
Aspect: biological process
Evidence codes: ISO sequence orthology

Genes annotated directly (1):
- Shisa5 (shisa family member 5): involved in, ISO
